# negative regulation of myeloid cell differentiation

Organism: Gallus gallus
Source: Gene Ontology annotations
Aspect: biological process
Evidence codes: IEA electronic annotation; ISS sequence or structural similarity

Any process that stops, prevents, or reduces the frequency, rate or extent of myeloid cell differentiation.

Genes annotated directly (2):
- CDC73 (cell division cycle 73): involved in, IEA; ISS
- WDR61 (WD repeat domain 61): involved in, IEA; ISS

Genes annotated directly: involved in, IEA (7):
- CDK6 (cyclin dependent kinase 6)
- CTR9 (CTR9 homolog, Paf1/RNA polymerase II complex component)
- LEO1 (LEO1 homolog, Paf1/RNA polymerase II complex component)
- MEIS1 (Meis homeobox 1)
- MEIS2 (Meis homeobox 2)
- PAF1 (PAF1 homolog, Paf1/RNA polymerase II complex component)
- PTK2B (protein tyrosine kinase 2 beta)

Further genes annotated to more specific terms (18):
- ADIPOQ (adiponectin, C1Q and collagen domain containing)
- FBN1 (fibrillin 1)
- FBXW7 (F-box and WD repeat domain containing 7)
- GPR137B (G protein-coupled receptor 137B)
- GPR55 (G protein-coupled receptor 55)
- HOXA5 (homeobox A5)
- HSPA9 (heat shock protein family A (Hsp70) member 9)
- INPP5D (inositol polyphosphate-5-phosphatase D)
- LDB1 (LIM domain binding 1)
- LOC419074 (F-box/WD repeat-containing protein 7)
- LRRC17 (leucine rich repeat containing 17)
- MYB (MYB proto-oncogene, transcription factor)
- MYC (v-myc avian myelocytomatosis viral oncogene homolog)
- QKI (QKI, KH domain containing RNA binding)
- RARA (retinoic acid receptor alpha)
- TNFAIP6 (TNF alpha induced protein 6)
- TRIB1 (tribbles pseudokinase 1)
- ZFPM1 (zinc finger protein, FOG family member 1)

Identifier: GO:0045638
Synonyms: down regulation of myeloid cell differentiation; down-regulation of myeloid cell differentiation; downregulation of myeloid cell differentiation
Parent terms: is a negative regulation of cell differentiation; is a regulation of myeloid cell differentiation
Regulates: negatively regulates myeloid cell differentiation
Child terms with annotated genes: negative regulation of myeloid leukocyte differentiation (15); negative regulation of erythrocyte differentiation (3); negative regulation of megakaryocyte differentiation (1)
